adult labial nerve
Drosophila melanogaster, Alliance of Genome Resources curated wild-type expression

Mixed sensory-motor nerve that innervates the adult gnathal ganglion (GNG) (Ito et al., 2014). It contains ~195 axons from sensory cells of the labium that enter labial neuromere of the GNG and GNG motor neurons traveling to the labial musculature (Nayak and Singh, 1985; Ito et al., 2014). Proximally, it gives off branches to the rostrum and haustellum, and the labellar glands and sense organs (Miller, 1950). The labial nerve is anastomosed with the maxillary nerve (forming the maxillary-labial nerve) until the latter branches off to the maxillary palp (Nayak and Singh, 1985; Ito et al., 2014).

Identifier: FBbt:00004028
Synonyms: labellar nerve; LbN; LN; ventral proboscis nerve
Parent terms: is a subesophageal nerve; is a labial nerve; part of adult head; part of adult peripheral nervous system

Genes expressed here (4):
- Gr66a (Gustatory receptor 66a): (adult stage, in situ reporter) PMID:11516643
- Or46a (Odorant receptor 46a): (adult stage, in situ reporter) PMID:12546818
- Gr64e (Gustatory receptor 64e): (adult stage, in situ reporter) PMID:22057190
- NaCP60E (Na channel protein 60E): (adult stage, immunohistochemistry) PMID:12488978
